Organism: Homo sapiens
Source: Gene Ontology annotations
Aspect: molecular function
Evidence codes: IDA direct assay; IMP mutant phenotype; ISS sequence or structural similarity

Genes annotated directly (2):
- SLC5A2 (solute carrier family 5 member 2): enables, IDA (has input methyl alpha-D-glucopyranoside; has target start location external side of plasma membrane; has target end location cytoplasmic side of plasma membrane) PMID:20980548; IDA (has target start location external side of plasma membrane; has target end location cytoplasmic side of plasma membrane; has input methyl alpha-D-glucopyranoside) PMID:26376857
- SLC5A1 (solute carrier family 5 member 1): enables, IMP (has input methyl alpha-D-glucopyranoside; has target start location external side of plasma membrane; has target end location cytoplasmic side of membrane) PMID:17130520; IDA (has input methyl alpha-D-glucopyranoside; has target start location external side of plasma membrane; has target end location cytoplasmic side of plasma membrane) PMID:20980548; ISS (has input methyl alpha-D-glucopyranoside)

GO term: alpha-glucoside transmembrane transporter activity
Enables the transfer of alpha-glucosides from one side of a membrane to the other. Alpha-glucosides are glycosides in which the sugar group is a glucose residue, and the anomeric carbon of the bond is in an alpha configuration.
Identifier: GO:0015151
Parent terms: is a glucoside transmembrane transporter activity
